Set: PMC9055692-12920 2022 1250 MOESM2 ESM.xlsx-ES DOWN-GENE NAME
Species: Homo sapiens
Database: Enrichr library Rummagene signatures
Study: PMC9055692
Set type: gene sets mined from supplementary tables of open-access papers
Resource: https://rummagene.com/

Labelled down (48):
- ADAMTS1 (ADAM metallopeptidase with thrombospondin type 1 motif 1)
- ALDH1A1 (aldehyde dehydrogenase 1 family member A1)
- APOD (apolipoprotein D)
- ATF3 (activating transcription factor 3)
- ATP1B3 (ATPase Na+/K+ transporting subunit beta 3)
- BTG2 (BTG anti-proliferation factor 2)
- C3 (complement C3)
- CCDC80 (coiled-coil domain containing 80)
- CCNL1 (cyclin L1)
- CFD (complement factor D)
- CHRDL1 (chordin like 1)
- CRISPLD2 (cysteine rich secretory protein LCCL domain containing 2)
- CXCL14 (C-X-C motif chemokine ligand 14)
- EGR1 (early growth response 1)
- EMP1 (epithelial membrane protein 1)
- FOS (Fos proto-oncogene, AP-1 transcription factor subunit)
- FOSB (FosB proto-oncogene, AP-1 transcription factor subunit)
- GPRC5A (G protein-coupled receptor class C group 5 member A)
- HBA1 (hemoglobin subunit alpha 1)
- HBA2 (hemoglobin subunit alpha 2)
- HBB (hemoglobin subunit beta)
- HBD (hemoglobin subunit delta)
- IL6 (interleukin 6)
- JUN (Jun proto-oncogene, AP-1 transcription factor subunit)
- JUNB (JunB proto-oncogene, AP-1 transcription factor subunit)
- KLF2 (KLF transcription factor 2)
- MEDAG (mesenteric estrogen dependent adipogenesis)
- MFAP5 (microfibril associated protein 5)
- MYOC (myocilin)
- NAMPT (nicotinamide phosphoribosyltransferase)
- NFIL3 (nuclear factor, interleukin 3 regulated)
- NPR1 (natriuretic peptide receptor 1)
- NPY1R (neuropeptide Y receptor Y1)
- NR4A1 (nuclear receptor subfamily 4 group A member 1)
- NR4A2 (nuclear receptor subfamily 4 group A member 2)
- NR4A3 (nuclear receptor subfamily 4 group A member 3)
- PRG4 (proteoglycan 4)
- PTGS2 (prostaglandin-endoperoxide synthase 2)
- SEMA3E (semaphorin 3E)
- SERPINF1 (serpin family F member 1)
- SFRP2 (secreted frizzled related protein 2)
- SFRP4 (secreted frizzled related protein 4)
- SLC2A14 (solute carrier family 2 member 14)
- SLC2A3 (solute carrier family 2 member 3)
- SLIT2 (slit guidance ligand 2)
- TPH1 (tryptophan hydroxylase 1)
- UAP1 (UDP-N-acetylglucosamine pyrophosphorylase 1)
- ZFP36 (ZFP36 zinc finger CCCH-type)
